# lamtor2

Organism: Homo sapiens
Source: Harmonizome dataset GeneRIF Biological Term Annotations
Set type: biological term
Association: gene-biological term associations from literature-supported statements describing functions of genes
Measurement: association by literature curation

late endosomal/lysosomal adaptor, MAPK and MTOR activator 2. The product of this gene is highly conserved with a mouse protein associated with the cytoplasmic face of late endosomes and lysosomes. The mouse protein interacts with MAPK scaffold protein 1, a component of the mitogen-activated protein kinase pathway. In humans, a mutation in this gene has been associated with a primary immunodeficiency syndrome, and suggests a role for this protein in endosomal biogenesis. Multiple transcript variants encoding different isoforms have been found for this gene. [provided by RefSeq, Feb 2009] (NCBI Entrez Gene Database, 28956)

Genes (2):
LAMTOR2, LAMTOR3
